reelin complex (GO:0110157)
Homo sapiens, miEAA, GO Annotations indirect mature

microRNAs (3):
- hsa-miR-128-3p
- hsa-miR-10a-5p
- hsa-miR-138-5p
